Organism: Homo sapiens
Source: miEAA, miRTarBase mature

microRNAs (19):
hsa-miR-215-5p hsa-miR-7110-3p hsa-miR-7-5p hsa-miR-6873-3p hsa-miR-6883-3p hsa-miR-454-5p hsa-miR-222-3p hsa-miR-576-5p hsa-miR-192-5p hsa-miR-6758-3p hsa-miR-670-3p hsa-miR-183-5p hsa-miR-124-3p hsa-miR-590-3p hsa-miR-1238-3p hsa-miR-140-3p hsa-miR-6817-3p hsa-miR-128-3p hsa-miR-4263

microRNA set: SERTAD4
